hsa-miR-935
Homo sapiens, Harmonizome dataset MiRTarBase microRNA Targets

microRNA 935. microRNAs (miRNAs) are short (20-24 nt) non-coding RNAs that are involved in post-transcriptional regulation of gene expression in multicellular organisms by affecting both the stability and translation of mRNAs. miRNAs are transcribed by RNA polymerase II as part of capped and polyadenylated primary transcripts (pri-miRNAs) that can be either protein-coding or non-coding. The primary transcript is cleaved by the Drosha ribonuclease III enzyme to produce an approximately 70-nt stem-loop precursor miRNA (pre-miRNA), which is further cleaved by the cytoplasmic Dicer ribonuclease to generate the mature miRNA and antisense miRNA star (miRNA*) products. The mature miRNA is incorporated into a RNA-induced silencing complex (RISC), which recognizes target mRNAs through imperfect base pairing with the miRNA and most commonly results in translational inhibition or destabilization of the target mRNA. The RefSeq represents the predicted microRNA stem-loop. [provided by RefSeq, Sep 2009] (NCBI Entrez Gene Database, 100126325)

Link: http://mirtarbase.mbc.nctu.edu.tw/php/detail.php?mirtid=MIRT036639
Set type: microRNA
Association: target gene-microRNA associations from low-throughput or high-throughput microRNA targeting studies
Measurement: association by data aggregation

Genes (62):
- POGK (pogo transposable element derived with KRAB domain)
- TALDO1 (transaldolase 1)
- SHB (SH2 domain containing adaptor protein B)
- KDM3B (lysine demethylase 3B)
- NR2F2 (nuclear receptor subfamily 2 group F member 2)
- LDHA (lactate dehydrogenase A)
- NBEA (neurobeachin)
- ACTN4 (actinin alpha 4)
- DKC1 (dyskerin pseudouridine synthase 1)
- RPS9 (ribosomal protein S9)
- DHX8 (DEAH-box helicase 8)
- LMF1 (lipase maturation factor 1)
- CANX (calnexin)
- ACTG1 (actin gamma 1)
- SUPT5H (SPT5 homolog, DSIF elongation factor subunit)
- TGOLN2 (trans-golgi network protein 2)
- MED29 (mediator complex subunit 29)
- ZFP37 (ZFP37 zinc finger protein)
- TUBB (tubulin beta class I)
- PURB (purine rich element binding protein B)
- NOP2 (NOP2 nucleolar protein)
- H4C13 (H4 clustered histone 13)
- TFDP1 (transcription factor Dp-1)
- SRSF9 (serine and arginine rich splicing factor 9)
- MRPS16 (mitochondrial ribosomal protein S16)
- SMG7 (SMG7 nonsense mediated mRNA decay factor)
- PXMP2 (peroxisomal membrane protein 2)
- FXN (frataxin)
- MTFMT (mitochondrial methionyl-tRNA formyltransferase)
- ASB3 (ankyrin repeat and SOCS box containing 3)
- CKB (creatine kinase B)
- SREK1IP1 (SREK1 interacting protein 1)
- DHFR (dihydrofolate reductase)
- IKZF5 (IKAROS family zinc finger 5)
- USP7 (ubiquitin specific peptidase 7)
- PTPRK (protein tyrosine phosphatase receptor type K)
- ITPR2 (inositol 1,4,5-trisphosphate receptor type 2)
- CREBBP (CREB binding lysine acetyltransferase)
- USP24 (ubiquitin specific peptidase 24)
- NOL10 (nucleolar protein 10)
- DPP8 (dipeptidyl peptidase 8)
- YBX1 (Y-box binding protein 1)
- APEX1 (apurinic/apyrimidinic endodeoxyribonuclease 1)
- SF1 (splicing factor 1)
- ABCC5 (ATP binding cassette subfamily C member 5)
- CBX3 (chromobox 3)
- GNAI2 (G protein subunit alpha i2)
- RPL26 (ribosomal protein L26)
- PKM (pyruvate kinase M1/2)
- NFKBIE (NFKB inhibitor epsilon)
- CCT5 (chaperonin containing TCP1 subunit 5)
- TMEM181 (transmembrane protein 181)
- DEDD (death effector domain containing)
- THOP1 (thimet oligopeptidase 1)
- EIF4A1 (eukaryotic translation initiation factor 4A1)
- GTF3C1 (general transcription factor IIIC subunit 1)
- ABCB7 (ATP binding cassette subfamily B member 7)
- NOB1 (NIN1 (RPN12) binding protein 1 homolog)
- TMEM205 (transmembrane protein 205)
- VCP (valosin containing protein)
- LMNB2 (lamin B2)
- RNF26 (ring finger protein 26)
